MP_INCREASED_CIRCULATING_ESTROGEN_LEVEL
Mus musculus, MSigDB 2026.2.Mm, Mammalian Phenotype Ontology

greater than normal blood concentration of any substance that causes development of the female reproductive organs and secondary sexual characteristics

Exact source: MP:0003370

Members (18):
Chst10, Clock, Cmklr2, Cnr1, Crybb2, Esr1, Gnrh1, Gnrhr, Gprc6a, Hoxa5, Inha, Lhcgr, Ncoa1, Nos3, Nr1h3, Pappa, Sult1e1, Timp1
